microRNA set: lipophagy (GO:0061724)
Species: Homo sapiens
Database: miEAA, GO Annotations indirect mature

microRNAs (52):
hsa-miR-320a-3p, hsa-miR-1249-5p, hsa-miR-5681a, hsa-miR-149-3p, hsa-miR-4756-5p, hsa-miR-6785-5p, hsa-miR-6130, hsa-miR-16-5p, hsa-miR-7-5p, hsa-miR-6129, hsa-miR-4728-5p, hsa-miR-6847-3p, hsa-miR-5580-5p, hsa-miR-6817-5p, hsa-miR-561-5p, hsa-miR-324-3p, hsa-miR-484, hsa-miR-6883-5p, hsa-miR-6882-3p, hsa-miR-3124-5p, hsa-miR-6891-5p, hsa-miR-4769-3p, hsa-miR-4739, hsa-miR-5590-5p, hsa-miR-6793-5p,
hsa-miR-4510, hsa-miR-3614-3p, hsa-miR-676-3p, hsa-miR-92a-3p, hsa-miR-3173-3p, hsa-miR-3153, hsa-miR-6759-5p, hsa-miR-6748-5p, hsa-let-7b-5p, hsa-miR-299-3p, hsa-miR-6881-5p, hsa-miR-6783-5p, hsa-miR-1321, hsa-miR-6797-5p, hsa-miR-370-3p, hsa-miR-6127, hsa-miR-4779, hsa-miR-6733-5p, hsa-miR-2355-3p, hsa-miR-6830-5p, hsa-miR-6133, hsa-miR-6893-3p, hsa-miR-877-3p, hsa-miR-6835-5p, hsa-miR-4437,
hsa-miR-6739-5p, hsa-miR-26b-5p
